Organism: Rattus norvegicus
Source: Rat Genome Database Pathway Ontology annotations
Evidence codes: IDA direct assay; IEA electronic annotation; ISO sequence orthology; TAS traceable author statement

Genes annotated directly (15):
- Aldh1l1 (aldehyde dehydrogenase 1 family, member L1): TAS PMID:14729668; IEA from KEGG
- Atic (5-aminoimidazole-4-carboxamide ribonucleotide formyltransferase/IMP cyclohydrolase): IDA PMID:9332377; IEA from KEGG; ISO PMID:22332074
- Dhfr (dihydrofolate reductase): IDA PMID:11502523; IEA from KEGG; ISO PMID:22332074
- Dmgdh (dimethylglycine dehydrogenase): TAS PMID:15358367
- Folh1 (folate hydrolase 1): TAS PMID:9501243
- Gart (phosphoribosylglycinamide formyltransferase, phosphoribosylglycinamide synthetase, phosphoribosylaminoimidazole synthetase): IEA from KEGG; ISO PMID:12450384; ISO PMID:22332074
- Gnmt (glycine N-methyltransferase): TAS PMID:8278367
- Mthfd1 (methylenetetrahydrofolate dehydrogenase, cyclohydrolase and formyltetrahydrofolate synthetase 1): IEA from KEGG; ISO PMID:22332074
- Mthfd2 (methylenetetrahydrofolate dehydrogenase (NADP+ dependent) 2, methenyltetrahydrofolate cyclohydrolase): IEA from KEGG; ISO PMID:9454603
- Mthfr (methylenetetrahydrofolate reductase): IEA from KEGG; ISO PMID:11933257; ISO PMID:22332074
- Mtr (5-methyltetrahydrofolate-homocysteine methyltransferase): IDA PMID:15845641; IEA from KEGG; ISO PMID:20814827
- Mtrr (5-methyltetrahydrofolate-homocysteine methyltransferase reductase): ISO PMID:20814827
- Shmt1 (serine hydroxymethyltransferase 1): IDA PMID:3110140; IEA from KEGG; ISO PMID:22332074
- Shmt2 (serine hydroxymethyltransferase 2): IDA PMID:3110140; IEA from KEGG; ISO PMID:22332074
- Tyms (thymidylate synthetase): IDA PMID:9894005; IEA from KEGG; ISO PMID:22332074

Genes annotated directly: IEA from KEGG (7):
Mthfs Mthfd2l Mthfd1l Amt Mtfmt Ftcd Aldh1l2

Pathway: folate mediated one-carbon metabolic pathway
Folate mediated one-carbon metabolism represents the one-carbon transfer reactions important for de novo purine and thymidylate biosynthesis and for the remethylation of methionine in the methionine cycle and homocysteine metabolism. The methionine cycle also produces the major methyl donor for proteins, nucleic acids, lipids and other small molecules. The folate mediated one-carbon transfer and the folate cycle pathways are part of folate metabolism.
Identifier: PW:0000189
Parent terms: part of folate metabolic pathway
Child terms with annotated genes: altered folate mediated one-carbon metabolic pathway (3)
